# imaginal disc posterior compartment

Organism: Drosophila melanogaster
Source: FlyBase phenotype annotations (phenotypic class, or the anatomical structure affected)

Posterior compartment of an imaginal disc. During growth of the disc, cells of the posterior compartment do not cross into the anterior compartment. With the exception of the eye-antennal disc, the boundary between these two compartments is defined at the time of disc specification by a parasegment boundary running through the disc anlage.

Genes whose perturbation gives this phenotype (2):
- RpS26 (Ribosomal protein S26): RpS26<cKO> (cell autonomous, somatic clone - tissue specific) PMID:33495632
- en (engrailed): en<59> PMID:2384212

Further genes annotated to more specific terms (13):
- Myc (Myc)
- tws (twins)
- ds (dachsous)
- CycE (Cyclin E)
- da (daughterless)
- put (punt)
- lace (lace)
- tkv (thickveins)
- hyd (hyperplastic discs)
- Diap1 (Death-associated inhibitor of apoptosis 1)
- wts (warts)
- hop (hopscotch)
- Stat92E (Signal-transducer and activator of transcription protein at 92E)

Identifier: FBbt:00007111
Parent terms: is a developmental compartment; part of imaginal disc
Child terms with annotated genes: dorsal thoracic disc posterior compartment (9); eye disc posterior compartment (5)
